Alstonia scholaris: curated Gene Ontology annotations
Source: UniProt-GOA
Evidence codes: EXP inferred from experiment; IDA direct assay; ISS sequence or structural similarity

cytoplasm (cellular component, GO:0005737)
- AKS2 (Akuammiline synthase 2): located in, ISS
- AKS1 (Akuammiline synthase 1): located in, ISS

nucleus (cellular component, GO:0005634)
- AKS2: located in, ISS
- AKS1: located in, ISS

indole alkaloid biosynthetic process (biological process, GO:0035835)
- RHR2 (Rhazimal reductase 2): involved in, IDA PMID:36349266
- GO (Geissoschizine oxidase): involved in, IDA PMID:36349266
- AKS2: involved in, IDA PMID:36349266
- RHR1 (Rhazimal reductase 1): involved in, IDA PMID:36349266
- AKS1: involved in, IDA PMID:36349266
- GS (Geissoschizine synthase): involved in, IDA PMID:36349266
- AS (Alstonine synthase): involved in, IDA PMID:36349266
- RHS (Rhazimal synthase): involved in, IDA PMID:36349266

acyltransferase activity (molecular function, GO:0016746)
- AKS1: enables, IDA PMID:36349266

alcohol dehydrogenase (NADP+) activity (molecular function, GO:0008106)
- GS: enables, IDA PMID:36349266

geissoschizine dehydrogenase activity (molecular function, GO:0047920)
- GS: enables, EXP PMID:36349266

monooxygenase activity (molecular function, GO:0004497)
- GO: enables, IDA PMID:36349266
- AS: enables, IDA PMID:36349266
- RHS: enables, IDA PMID:36349266

oxidoreductase activity (molecular function, GO:0016491)
- RHR2: enables, IDA PMID:36349266
- RHR1: enables, IDA PMID:36349266
